HPO Gene-Disease Associations
Organism: Homo sapiens
Source: Harmonizome
Phenotype-causing gene mutations of human phenotypes from disease knowledgebases

DYM (delayed femoral head ossification; Delayed ossification of the femoral head. (Human Phenotype Ontology, HP_0008829))
H19 (craniofacial disproportion)
CHM, RP2 (choroidal degeneration; Degeneration of the choroid. (Human Phenotype Ontology, HP_0007945))
ASXL1, GNAQ, RBM8A, ROR2, WNT5A (nevus flammeus; A congenital vascular malformation consisting of superficial and deep dilated capillaries in the skin which produce a reddish to purplish discolouration of the skin. (Human Phenotype Ontology, HP_0001052))
COL10A1, HDAC6, RMRP (metaphyseal cupping of metacarpals; Metaphyseal cupping affecting the metacarpal bones. (Human Phenotype Ontology, HP_0006028))
ALS2 (spasticity of pharyngeal muscles)
FLNA (mesomelic arm shortening; Shortening of the middle parts of the arm in relation to the upper and terminal segments. (Human Phenotype Ontology, HP_0005011))
HSD17B4, SCO2, TUBB2B (limited extraocular movements)
NRAS, TP53 (choroid plexus papilloma; OMIM mapping confirmed by DO. [SN]. (Human Disease Ontology, DOID_2626))
EIF2B1, EIF2B2, EIF2B3, EIF2B4, EIF2B5 (cessation of head growth; Stagnation of head growth seen as flattening of the head circumference curve. (Human Phenotype Ontology, HP_0004485))
RECQL4 (stiff interphalangeal joints; Interphalangeal joint stiffness is a perceived sensation of tightness in the interphalangeal joints when attempting to move them after a period of inactivity. (Human Phenotype Ontology, HP_0005198))
TTR (digital flexor tenosynovitis; Inflammation of the flexor digitorum tendon, often associated with the Kanavel signs: (i) finger held in slight flexion, (ii) fusiform swelling, (iii) tenderness along the flexor tendon sheath, and (iv) pain with passive extension of the digit. (Human Phenotype Ontology, HP_0012276))
F13B, P2RY12 (prolonged bleeding after surgery; Bleeding that persists longer than the normal time following a surgical procedure. (Human Phenotype Ontology, HP_0004846))
FBXO7 (scissor gait; A form of gait abnormality characterized by hypertonia and flexion in the legs, hips and pelvis accompanied by extreme adduction leading to the knees and thighs hitting, or sometimes even crossing, in a scissors-like movement. The opposing muscles (abductors) become comparatively weak from lack of use. (Human Phenotype Ontology, HP_0012407))
MYH7, PLEKHG5, TRPV4 (scapuloperoneal amyotrophy; Muscular atrophy in the distribution of shoulder girdle and peroneal muscles. (Human Phenotype Ontology, HP_0003697))
GBA1 (hypometric horizontal saccades; Saccadic undershoot of horizontal saccadic eye movements, i.e., a horizontal saccadic eye movement that has less than the magnitude that would be required to gain fixation of the object. (Human Phenotype Ontology, HP_0007975))
ATP7A, PTDSS1, SOST, TRIP11, WNT7A (broad clavicles; Increased width (cross-sectional diameter) of the clavicles. (Human Phenotype Ontology, HP_0000916))
ARSB, GUSB, IDS (dermatan sulfate excretion in urine; An increased concentration of dermatan sulfate in the urine. (Human Phenotype Ontology, HP_0008301))
WAS (reduced lymphocyte surface expression of cd43 (sialophorin); A reduction in the expression of CD43 on the cell surface of lymphocytes. (Human Phenotype Ontology, HP_0001983))
SDHB, SDHC, SDHD (extraadrenal pheochromocytoma; An adrenal medulla cancer that originate in the ganglia of the sympathetic nervous system and are named based upon the primary anatomical site of origin. (Human Disease Ontology, DOID_0050936))
CD59, PIGA (paroxysmal nocturnal hemoglobinuria; NT MGI. (Human Disease Ontology, DOID_0060284))
COL1A1, COL5A1, COL5A2 (narrow maxilla)
CD59, NT5C3A, PIEZO1, PIGA (hemoglobinuria)
ABCC9, ANKH, GBA1, PLEKHM1, PSAP (erlenmeyer flask deformity of the femurs; Flaring of distal femur. (Human Phenotype Ontology, HP_0004975))
NLGN4X (restrictive behavior; Behavior characterized by an abnormal limitation to few interests and activities. (Human Phenotype Ontology, HP_0000723))
ABCA12, GJB2, PLCD1, TRPS1 (leukonychia; White discoloration of the nails. (Human Phenotype Ontology, HP_0001820))
GHR, PTPN11 (delayed menarche; First period after the age of 15 years. (Human Phenotype Ontology, HP_0012569))
NEK1 (disproportionate shortening of the tibia)
APC, MEN1, SDHD (carcinoid; A tumor formed from the endocrine (argentaffin) cells of the mucosal lining of a variety of organs including the stomach and intestine. These cells are from neuroectodermal origin. (Human Phenotype Ontology, HP_0100570))
DBH (retrograde ejaculation; The emission of semen and seminal fluid into the bladder instead of through the penis during orgasm. (Human Phenotype Ontology, HP_0012877))
